# ZBTB46 (zinc finger and BTB domain containing 46)

Organism: Homo sapiens
Source: ChEA3 tissue library, all tissues
Content: genes co-expressed with the factor in samples of this tissue

Co-expressed genes (300):
SIX2, LCMT2, RP11-768G7.1, KCTD16, ZFAND3, KRT18P34, TBC1D13, FAM149A, TRIM69, SEMA6C, CH17-39B16.5, EDEM1, GOLGA2P7, SNX8, SMIM45, SH3GL3, PPP2R3B, ABHD16B, CTD-2218G20.1, AC016712.2, AC025263.3, LHFPL4, NPM1P40, SPRED2, CHST8,
HSP90AB7P, SULT1A3, GUSBP8, TCAF2, ZNF536, GUSBP6, RAB28P5, KCNJ18, CPSF1P1, YY1P1, KMT2D, RP11-341D18.5, CDK5R1, DISP1, TLCD2, CTB-33G10.1, GS1-124K5.12, PSG2, STK33P1, WIZ, TIMM44, RP11-325O24.5, FEZF2, ZNF629, RP4-682E18.1,
KRT18P52, RPL13AP, MTND3P22, PRR16, GMFB, TMEM121, MGAT5, STAG2, LRRC37A14P, SCAP, RPS15AP38, RAB11FIP3, PPP1R13B, EXTL3, PCDH19, TBC1D22A, THAP8, TTLL12, RP11-283C24.2, EBF3, LA16C-17H1.3, POLR3A, AC069154.4, RIMS4, MAB21L3,
RP11-383G10.3, UCK2, GNB1, MEGF8, AF277315.13, CTD-3131K8.1, AC012671.2, CEP72, GTPBP1, AGAP3, PCDH17, ZNF81, RP1-276J11.2, ASIC1, TTBK1, GDF11, ELAVL1, SLC33A2, FAM199X, AC108479.2, TSPAN17, CTD-2027I19.2, REEP2, CCDC106, RAB43,
NOS1, GPR162, RPL17P1, SNAP47, APC2, SUMF1, NPDC1, SLC68A1, RPL17P25, RAPGEF1, RPL27AP8, NRBP2, AC017078.1, MAPK8IP3, PTPRJ, MAFF, COX18, MANEAL, RFX1, BAZ2A, STMN3, JMJD8, DRC11L, LRP3, RASL10B,
RPSAP36, ZNF48, AP000347.4, FGF23, CELF5, HERC2, PACS2, PPP1R14C, CEP41, RP11-1212A22.1, RPL17P22, PANX2, ACHE, RP11-563H6.1, RPL13, CNIH2, AC007365.4, SLC35D3, CALM3, BEND5, DPYSL4, CSNK1D, RBM41, TMCC1, DTX3,
SSPOP, MMP16, GTPBP3, SSBP3, RECQL4, GUSBP4, RP11-367E12.4, RPGRIP1L, BMS1P12, LHX2, ZZEF1, UBE2E1, SV2A, DMPK, PTOV1, CTD-3066C23.1, PRRG3, SDK2, SCNN1D, CASTOR3P, OR13I1P, ZNF618, ZNRF1, WFIKKN1, VARS2,
MEX3A, RPL27A, MRPS21P3, SIX3, RPL7P9, ZFPM1, RP11-98J23.2, VRK3, PARD3, GPR179, SOX12, FZR1, DPF1, RP11-83J16.3, CTC-505O3.1, TRIM14, NDN, PCGF2, BMP8B, H3P12, ANO8, SBK1, SREBF1, TRAF7, FAM171A2,
AC009487.6, SLC6A11, MAP6, GPM6A, ASPHD1, ZNF302, MPND, PGP, SETD1B, RTEL1-TNFRSF6B, DNASE1L2, GAREM1, RPL7AP73, RPL7P7, LYSMD4, RAB40C, GUSBP1, RPL7AP33, TELO2, HSD11B1L, METRN, DNAH14, EXOC3L4, P2RY11, KCTD17,
AC125232.1, SLC52A1, DYNLL2, NICOL1, COCH, GAL3ST4, QPCTL, CTD-2323K18.2, TIGD5, PIK3R2, AGAP1, STK39, SNTG1, ADAMTS10, ZDHHC8, C6orf136, RP1-102E24.9, GNAZ, SCRT1, RP4-775C13.1, IGSF21, RP11-1072C15.1, SHOX, MC1R, PALM,
NACAD, RP3-486D24.1, RP3-412A9.12, AC017080.1, TRIM41, RP13-15M17.1, RABL6, LHX5, PINK1, OR51I2, RPL6P30, RP11-419C5.2, MSLNL, ELAVL3, FRMPD1, SIN3B, USP35, NEUROD2, ACP4, RRN3P3, DDAH2, MAP3K12, PPDPF, ISYNA1, SIX5,
SINHCAFP3, ANTKMT, IGF2BP1, RP4-603I14.3, GGCX, FO538757.1, LRP5L, LRRC73, NISCH, TPM4P1, FAM20B, LENEP, PAX6, ATP9B, SLC38A10, COPS9, ATCAY, STKLD1, ZFHX2, CRY2, ZNF446, RPS24, MLLT6, BEND3, AC007390.4
